Organism: Homo sapiens
Source: ChEA3 tissue library, cervix
Content: genes co-expressed with the factor in samples of this tissue

Co-expressed genes (300):
SLC25A36, TTC14, FNBP4, KNTC1, ZBTB37, TAF1D, PRPF39, WDR11, PTCD3, DGKE, SETD6, SREK1, HNRNPH1, ALG10B, ANAPC5, ATR, ZNF621, NAA25, SCO1, TAS2R15P, ATM, SRSF2, FAM76B, SCML1, MRE11,
REV1, TUT4, NKTR, BTAF1, TRAF5, NR2C2, GEN1, BIRC6, PAXBP1, DDX17, SLC4A7, PTPN4, ZNF451, NR2C1, NHLRC2, MON2, CCDC14, CCDC66, MPHOSPH9, ZNF623, BRWD1, DMXL1, VPS13A, RP11-30L15.4, PCNX1,
AHSA2P, ATAD5, RCOR3, SPIN3, RGPD8, POLQ, IQCB1, PRTG, TARBP1, RBM12B, CDCA7, WDR33, ZNF195, OR7E162P, SRSF10, PRP4K, HERC2P9, SLC5A3, CEP295, USP34, RIF1, OTUD3, WDR27, EIF4A2, CPSF6,
RBM39, ETNK1, AHCTF1, UBE2G2, SHPRH, CSPP1, ZYG11A, FANCB, EWSR1, SMCHD1, TRPM7, S100PBP, WDR35, CCNT2, SLC11A2, CCT6A2P, RIMKLB, HECTD2, HPS4, CCAR1, SNX18P1Y, THOC1, TAS2R14, CCT6A3P, CEP95,
ZNF207, MARCHF6, RP11-1070B7.3, CCNL2, RP3-408N23.4, HERC2P2, PARP6, TAS2R31, ZDBF2, TIA1, YTHDC2, SCML2, NUFIP2, MDN1, CCDC144BP, MRPS25, OGT, RP11-123N4.4, GOLGA8B, ANKRD36, ZNF248, DNA2, UBN2, HSPA8P19, SCAI,
ZGRF1, MAT2A, ZBED5, RBM5, AC064850.4, DNAJC10, TAS2R19, U2SURP, MBTD1, RP11-107K17.2, CELF1, TAS2R4, TAS2R20, TLL1, SYT17, ENOSF1, PMS1, RNPC3, NUDT13, ZNF714, DMTF1, KCTD9P1, RP11-568G11.4, TAS2R50, CPLANE1,
ZFC3H1, RP11-474D14.2, PTBP2, EIF3FP1, HELLS, N4BP2L2, GOLGA2P5, TAS2R3, MGA, HMGB3P14, PHB1P9, UGGT2, SHTN1, UBR5, SFMBT1, FAM219B, SACS, AL354822.1, LUC7L3, RP1-315G1.1, HMGB3P21, EIF5P2, VPS13C, SLC25A27, ZC3H11A,
CEP152, NF1, MCM8, HERC2P3, RP11-114F3.5, EFCAB13, CLHC1, PLEKHA1, MDM4, CH17-258A22.4, SUPT7L, GK5, MLH3, ZBED6, RP11-192M23.1, FBXO9, RBM6, RANBP17, AC092881.1, ALPK2, TMEM161B, ZDHHC23, RP11-619A10.1, TCERG1, ANAPC1,
METTL3, PRR14L, SLF1, LUC7L, SRSF11, TSEN2, VWDE, KIAA0753, SPICE1, PHIP, RP11-475E11.2, DCAF13P3, SMG1P3, PEX1, CRYZP1, TRIM66, AL356585.1, AL356585.2, FAN1, PUS7L, DNM1L, ZNF300, RP11-578F21.1, DDHD1, PANK3,
ZDHHC17, ARID2, MYO19, CHD9, ECHDC2, TEX56P, FAM156A, CLDN20, ADAT2, TTC19, ENTPD4, ASPM, SMG1, PTCD2, POTEI, SNX18P25, PDE8A, EFHC1, SLC2A11, NAA16, PDE4D, WDFY2, THOC2, ESYT3, RP11-39E3.5,
AC026348.1, RNF138P1, ANKRD10, USP24, SDHCP3, RP11-506H20.2, POTEF, SCAF11, XPO4, TCTN1, PRKDC, DMD, METTL8, XPO5, SUGP2, RP11-536L3.4, PTAR1, ACKR4, FBXL4, NFXL1, SMG1P2, PNPLA3, CEP57, NTAN1P2, ASB14,
RP11-406H23.5, AC024560.3, OGA, INVS, SENP6, ANKRD20A8P, RALGAPA1, PIK3C2A, RBM15, BDP1, ANAPC4, PDE10A, AC011330.5, CAPN7, RYKP1, RP4-728D4.3, ATAD1, MTX3, CTC-463N11.1, RP11-175P13.3, ANGEL2, NSMCE4A, ZNF572, RP11-22B23.1, TOR1AIP2

Transcription factor: CREBZF (CREB/ATF bZIP transcription factor)
